Set: PMC4125098-pgen.1004514.s008.xlsx-Up In SDC KO-Gene Symbol
Species: Homo sapiens
Database: Enrichr library Rummagene signatures
Study: PMC4125098
Set type: gene sets mined from supplementary tables of open-access papers
Resource: https://rummagene.com/

Labelled up (1436):
AASDHPPT, ABCA3, ABCG1, ABCG4, ABHD14A, ABHD4, ABHD6, ABLIM1, ABLIM2, ACHE, ACLY, ACOT1, ACOT11, ACOT2, ACOX3, ACOXL, ACP3, ACTA1, ACTC1, ACTN2, ACTN3, ADA, ADAM22, ADAMTS4, ADAMTSL2,
ADCY2, ADCYAP1R1, ADGRB1, ADGRF1, ADGRG7, ADIPOQ, ADORA2A, ADRA1A, ADRB3, AFG3L2, AFM, AGAP2, AGER, AGTRAP, AHCTF1, AHNAK2, AK1, AKAP6, AKNA, AKR1B10, AKR1B15, ALDH1A3, ALDH2, ALDH3B2, ALG5,
ALKBH1, ALPK1, ALPK2, AMHR2, AMPD1, ANAPC7, ANGPT4, ANGPTL3, ANK1, ANKEF1, ANKMY2, ANKRA2, ANKRD23, ANKRD24, ANKRD9, ANKS1B, ANP32A, ANP32CP, AP1S2, AP2A2, APC2, APOB, APOBEC2, APOBR, APOL6,
APOLD1, APOM, APRT, AQP8, AQR, AR, ARAP3, ARHGAP17, ARHGAP24, ARHGAP4, ARHGDIB, ARHGEF6, ARHGEF9, ARPP21, ART1, ART3, ASB1, ASB12, ASB14, ASB2, ASB5, ASPM, ASPNAT, ASPRV1, ASTN1,
ATAD5, ATF7, ATG16L2, ATP11A, ATP1A2, ATP2A1, ATP2B2, ATP6V1G1, ATP6V1G2, ATXN7L1, AURKA, AXIN2, B3GALT2, B3GALT5, B4GALNT3, B4GALNT4, BARHL1, BATF3, BCAR1, BCAT2, BEND6, BFSP1, BFSP2, BLOC1S1, BMAL1,
BMP7, BNC2, BOC, BRD4, BTBD9, C1QTNF6, C1QTNF9, C1QTNF9B, C4A, C4B, C4B_2, C5AR2, C7, CACNA1A, CACNA1S, CACNA2D1, CACNB1, CACNB3, CACNG1, CACNG6, CADM1, CALCOCO1, CALHM6, CALML4, CAMK2A,
CAMK2B, CAMTA1, CAP2, CAPSL, CARD11, CASP12, CASQ1, CASQ2, CASZ1, CAVIN4, CBLN1, CCDC116, CCDC122, CCDC32, CCL19, CCL5, CCN4, CCNA2, CCNB2, CCNE2, CCNF, CD22, CD226, CD247, CD28,
CD300E, CD300LF, CD3D, CD3E, CD3G, CD44, CD48, CD52, CD6, CD7, CD74, CD80, CD86, CD96, CDC123, CDC20, CDCA2, CDH22, CDK12, CDK5R2, CDKAL1, CDKN2A, CDKN2B, CDS1, CDSN,
CEBPE, CELF2, CELF4, CELSR1, CENPF, CENPQ, CENPT, CER1, CFAP20, CFAP251, CFH, CGN, CHD7, CHKA, CHL1, CHRNA4, CHSY3, CIB2, CIITA, CILP, CINP, CKB, CKM, CKMT2, CLASP1,
CLCF1, CLEC4E, CLEC7A, CLEC9A, CLIC5, CLIP2, CLIP4, CLN3, CLNK, CLSPN, CLTA, CLTB, CMTM7, CMTM8, CMYA5, CNFN, CNIH2, CNKSR1, CNRIP1, CNTFR, CNTN2, CNTN4, CNTNAP1, CNTRL, COBLL1,
COL11A2, COL15A1, COL20A1, COMMD8, COPA, COPS4, COPS5, CORO1A, CORO1C, CORO6, COTL1, COX16, COX6A2, CP, CPNE3, CPNE7, CPOX, CPSF4L, CPSF7, CPT1B, CRADD, CRBN, CRHR2, CRNKL1, CROT,
CRYBB1, CSF2, CSNK1G1, CTCFL, CTSE, CUEDC1, CWF19L2, CXADR, CXCL9, CXCR3, CXCR6, CYBA, CYP26B1, CYP2R1, CYTIP, DAPP1, DARS1, DBX1, DCLK2, DCST1, DDX24, DEGS1, DENND2B, DENND2C, DENND3,
DENND4A, DEPDC1, DEPDC1B, DERA, DERL3, DES, DGKA, DGUOK, DHRS7C, DHRS9, DHTKD1, DIABLO, DIDO1, DLGAP5, DLK1, DLL1, DMD, DMKN, DMPK, DMRTB1, DMTF1, DMXL2, DNASE1, DNM1, DNM3,
DNMT3A, DNTT, DOCK10, DOCK2, DOCK8, DOK3, DOP1A, DPP3, DPYD, DRC10, DTX1, DUSP10, DUSP16, DYNC1LI1, E2F1, EAF2, EDEM3, EEF1A2, EEF1AKMT2, EFCAB3, EFHB, EFR3A, EFTUD2, EGF, EGFR,
EGR2, EGR3, EHBP1L1, EIF2A, EIF2AK4, EIF4E2, EIF4E3, ELAVL4, ELF4, ELL2, ELMO3, ELOVL3, EMILIN1, ENO3, ENPEP, ENPP2, ENPP3, ENTREP1, EPB41, EPC1, EPHA7, EPHB2, EPM2A, EPN3, EPS8,
EPSTI1, ERCC4, ESRP1, ESRRB, ESS2, ETFDH, ETNK1, EVI2A, EVL, EWSR1, EXD2, EXOC1, EXOC7, EXOSC9, EXTL1, FABP2, FABP3, FABP5, FABP5P3, FABP7, FAM111A, FAM151A, FAM174A, FAM186A, FAM193A,
FAM50B, FASTKD1, FBXL16, FBXL4, FBXO21, FBXO40, FBXW11, FBXW2, FCGR2A, FCGR2B, FCGR2C, FCRLA, FES, FGD4, FGF12, FGF21, FHAD1, FHL1, FHL2, FHL3, FITM1, FKBP11, FKBP15, FKBP1B, FKBP8,
FLNC, FMN2, FMO2, FMR1NB, FNDC3B, FOXJ3, FOXO6, FSD2, FSIP2, FST, FUS, FXYD4, FXYD5, FXYD6, FXYD6P3, FXYD7, FYCO1, GABBR1, GABBR2, GABPB1, GABRE, GABRG1, GALE, GALNT12, GARNL3,
GBP1, GBP2, GBP3, GBP5, GCM1, GCM2, GDF1, GEM, GFAP, GFI1, GFRA4, GGACT, GGN, GHRHR, GIMAP1, GIMAP7, GJA1, GJA3, GJA8, GLI3, GLRX3, GNAO1, GNAT2, GNGT2, GNS,
GPATCH11, GPC1, GPR12, GPR151, GPR173, GPR176, GPR18, GPR35, GPR52, GPR65, GPR84, GPSM3, GPX3, GRAP2, GRB7, GRHL2, GRHL3, GRIN2A, GRK3, GRTP1, GSK3B, GSTO2, GSTT4, GTF2IRD1, GTF3C2,
GTSF1, GZMA, GZMB, GZMH, H1-4, H4C1, H4C11, H4C12, H4C13, H4C14, H4C15, H4C16, H4C2, H4C3, H4C4, H4C5, H4C6, H4C8, H4C9, HAAO, HABP2, HAUS1, HAUS4, HBS1L, HCLS1,
HDAC5, HDAC9, HEATR6, HECW1, HEMK2, HEPACAM2, HEPHL1, HES7, HFM1, HHATL, HHIPL1, HK2, HK3, HM13, HMBOX1, HMG20A, HMGN3, HMMR, HNRNPLL, HORMAD2, HOXB1, HPS1, HRNR, HSD17B1, HSD17B12,
HSPA14, HSPB1, HSPB2, HSPB7, HTATSF1, HTRA4, HYCC2, IAH1, ICOS, IFI27, IFI27L1, IFI27L2, IFIH1, IFITM1, IFITM3, IFNK, IGDCC3, IGFBP2, IKBKB, IL12B, IL17RD, IL1B, IL1RAP, IL1RN, IL21,
IL2RB, IL36RN, IL7R, IL9R, ILDR1, INHBA, INPP4A, INPP4B, INSL3, INSL6, INTS6, IP6K1, IPCEF1, IPO5, IRAG2, IRF2, IRF5, IRF6, IRX1, ISG20, ISL1, ISLR, ITGA4, ITGAM, ITGAX,
ITGB1BP2, ITGB6, ITGB7, IZUMO1, JAML, JPH1, JPH2, JSRP1, KALRN, KAT6B, KAZALD1, KBTBD11, KCNAB2, KCNB1, KCNB2, KCNF1, KCNH1, KCNJ11, KCNJ12, KCNJ15, KCNJ18, KCNK10, KCNK7, KCNN2, KCNN4,
KCTD15, KCTD17, KDM5B, KIDINS220, KIF18B, KIF20B, KIF21B, KIF23, KIF26B, KLHL24, KLHL30, KLHL31, KLHL36, KLHL40, KLK13, KLK14, KLRC4-KLRK1, KLRK1, KMO, KRT13, KRT15, KRT4, KRT5, KRT80, KRTAP5-4,
KRTDAP, KYAT1, KYNU, LAD1, LAT, LCE1B, LCE1C, LCE1E, LCK, LCN2, LCP2, LEMD1, LGALS1, LGR5, LILRA1, LILRA2, LILRA3, LILRA4, LILRA6, LILRB1, LILRB2, LILRB5, LIMD2, LIN28B, LMNTD1,
LMOD2, LMTK3, LNPEP, LONRF3, LPAR5, LPIN1, LRCH1, LRP4, LRRC27, LRRC37A, LRRC37A2, LRRC37A3, LRRC37B, LRRC7, LRRFIP1, LTA, LTF, LTK, LUM, LY6G6C, LYAR, LYL1, LYNX1, LYNX1-SLURP2, LYPD5,
LZTFL1, MACC1, MACROH2A1, MAG, MAL, MAMSTR, MAP4K5, MAP6, MAPK12, MAPK15, MAPK8IP3, MAS1, MAST3, MAST4, MAT2B, MATN2, MB, MBTPS2, MCF2L, MCTS1, MED15, MED25, MEF2C, MEGF11, MELTF,
METRN, METTL8, MFAP3L, MICAL2, MID1, MKS1, MLF1, MMP16, MMP17, MMP21, MMS19, MOB1B, MOB3B, MON1A, MPC2, MPO, MPPED2, MPST, MRPL32, MRPL33, MRPL34, MRPL38, MRPL4, MRPL55, MS4A1,
MS4A13, MSI2, MSN, MTA3, MTERF1, MTFR2, MTHFR, MTHFS, MTM1, MTMR3, MVK, MX1, MX2, MXRA7, MYBPC1, MYBPC2, MYBPH, MYCN, MYH1, MYH10, MYH2, MYH4, MYH7, MYH8, MYL1,
MYL10, MYL11, MYL2, MYL3, MYL4, MYL7, MYLK2, MYO18B, MYO1B, MYO1E, MYO1G, MYO3B, MYO5B, MYOD1, MYOM1, MYOM2, MYOM3, MYOT, MYOZ1, MYOZ2, MYOZ3, MYPN, MYT1L, NAB2, NAV2,
NBEAL2, NCALD, NCAM1, NCAPG, NCOA2, NDFIP2, NDRG1, NDUFA3, NEB, NECAB2, NEDD4L, NEMP2, NETO1, NEU2, NEURL3, NEUROD2, NFATC2, NFKBID, NFKBIE, NID2, NIPAL1, NIPBL, NKAIN1, NKG7, NKPD1,
NKTR, NLRP12, NLRP3, NMI, NMRAL1, NOS1, NOS1AP, NOTCH4, NOX4, NOXA1, NPAS2, NPC1, NPL, NPPC, NPR2, NR1H4, NR2F1, NR2F6, NR4A2, NR4A3, NRBP1, NRF1, NRG2, NRP1, NRP2,
NSD3, NSF, NSMCE4A, NSUN7, NUDCD1, NUDCD3, NUDT1, NUDT5, NUF2, NUP93, NUPR1, NUSAP1, OBSCN, ODAD3, OGN, OLR1, OPN3, OPRM1, OR10J5, ORMDL1, OSBP2, OSBPL8, OSTM1, OTUB2, OTUD6A,
P2RY1, P2RY10, PABIR2, PAK1, PALB2, PALM, PAPLN, PAPOLG, PAPPA, PAQR3, PAQR8, PARP8, PARVA, PBX1, PCDHB15, PCF11, PCGF1, PCSK2, PDE1B, PDE4D, PDGFRA, PDGFRL, PDIA6, PDILT, PDK1,
PDLIM5, PDLIM7, PDZD2, PEG3, PFKFB3, PFKFB4, PGAP1, PHACTR1, PHC3, PHETA2, PHF21B, PHF8, PHKA2, PHKG1, PI4KA, PIBF1, PIDD1, PIGX, PIK3AP1, PIK3C2A, PIK3R1, PIK3R4, PJA1, PKIA, PKIG,
PKN3, PKP3, PLA2R1, PLCB2, PLCH2, PLCXD3, PLEKHA4, PLEKHA7, PLEKHB1, PLEKHB2, PLEKHG4, PLEKHO2, PLOD1, PLPP2, PLXDC1, PML, PNCK, PNISR, PNMA2, PNMT, PNPLA3, PODNL1, POFUT3, POGK, POGZ,
POLG2, POLR2I, POMP, POPDC2, POPDC3, POU2AF1, POU2F2, POU6F1, PPFIA2, PPFIA4, PPFIBP2, PPM1J, PPP1R14A, PPP2R3A, PPP3R2, PRC1, PRDM6, PRELID2, PRELID3A, PREPL, PREX1, PRF1, PRKACA, PRKCB, PRMT2,
PROCA1, PROM2, PRPF40A, PRPF40B, PRPSAP1, PRR18, PRR5, PRRG2, PRRT2, PRRT3, PRUNE2, PSAT1, PSD4, PSEN2, PSIP1, PSMA8, PSMB9, PSTPIP1, PSTPIP2, PTCH1, PTGDS, PTGER4, PTK7, PTPN14, PTPN21,
PTPN22, PTPRCAP, PTPRK, PTPRN2, PUDP, PUM1, PVALB, PWWP2A, PWWP2B, PYCARD, PYGM, RAB30, RAB37, RAB42, RABEP2, RACGAP1, RAD51B, RADIL, RAP1A, RASL10B, RASL11B, RASSF4, RASSF9, RBFOX1, RBL2,
RBM20, RBM41, RBM42, RBP1, RCN3, RD3, RDH16, RECQL4, RELB, RELN, RETN, RFC5, RFTN2, RFX1, RFX2, RGR, RGS1, RGS14, RGS19, RGS2, RGS20, RGS3, RHBG, RHOBTB1, RHOH,
RICTOR, RIMS3, RIN1, RIPOR2, RNASE13, RND1, RNF111, RNF148, RNF157, RNF17, RNF170, RNF2, RNF208, RNF220, ROCK2, RPL3L, RPS17, RPS6KA2, RPTOR, RPUSD3, RRAD, RSPH4A, RSU1, RTL3, RTN2,
RTP2, RUFY3, RUNX1, RUNX2, RWDD3, RXRG, S100A10, S100A14, S100A2, S100A5, S1PR5, SACK1A, SAT1, SBF2, SCAF8, SCFD1, SCLY, SCML2, SCNN1A, SCRIB, SDAD1, SDF2L1, SDR9C7, SEC11A, SECISBP2,
SEL1L, SELPLG, SEMA3A, SEMA4C, SERP2, SERPINA12, SERPINA5, SERPINA7, SERPINB12, SERPINE2, SETMAR, SFI1, SFN, SGCA, SGK1, SGO1, SH2B2, SH2D2A, SH3GLB2, SH3KBP1, SH3RF3, SH3YL1, SHISA4, SHROOM4, SIM2,
SKAP1, SKP2, SLAMF9, SLC10A2, SLC12A6, SLC12A8, SLC13A3, SLC13A5, SLC16A4, SLC17A3, SLC1A2, SLC1A3, SLC23A3, SLC24A1, SLC25A19, SLC25A28, SLC26A6, SLC2A12, SLC2A14, SLC2A3, SLC2A4, SLC30A10, SLC30A3, SLC38A12, SLC39A2,
SLC39A8, SLC3A1, SLC41A3, SLC45A2, SLC45A3, SLC4A9, SLC52A1, SLC52A2, SLC5A12, SLC60A1, SLC66A1, SLC6A13, SLC6A18, SLC6A7, SLC7A10, SLCO2A1, SLN, SMC6, SMG1, SMPD3, SNAI2, SNAPC3, SNN, SNRNP48, SNRPN,
SNURF, SNX18, SOAT1, SOBP, SORBS2, SORCS1, SOX11, SOX12, SOX5, SP110, SPAG4, SPAG5, SPAG9, SPATA2L, SPEG, SPICE1, SPINK2, SPON2, SPRED3, SPRR2A, SPRR2B, SPRR2D, SPRR2E, SPRR2F, SPRR2G,
SPRR3, SPSB4, SQLE, SRCAP, SRD5A1, SRL, SRP9, SRPK3, SRPRB, SSBP1, SSR1, ST6GALNAC4, ST8SIA2, ST8SIA3, STAC3, STARD3NL, STAT1, STAT5B, STMN1, SULT1E1, SULT4A1, SUMO1, SUPT4H1, SUPT5H, SUSD3,
SUSD4, SYCE2, SYCP3, SYN2, SYNC, SYNE2, SYNPO2L, SYPL2, SYTL1, SYTL3, SYTL4, TACC1, TACC2, TAF15, TAF1D, TAFA5, TAGLN, TAGLN3, TAP1, TATDN1, TBC1D10C, TBC1D31, TBC1D9, TBCCD1, TBPL1,
TBX1, TBX15, TCAF1, TCAP, TCERG1L, TCF7, TCF7L1, TCF7L2, TDP1, TDRD3, TEAD4, TEKT1, TENM4, TERF1, TERT, TESMIN, TGM3, THOC1, THOC6, THRA, TIFA, TIPE1, TIPE3, TJP3, TLCD1,
TLE1, TLR1, TLR7, TM7SF2, TMC7, TMEM140, TMEM163, TMEM170A, TMEM171, TMEM215, TMEM229B, TMEM26, TMEM38A, TMEM40, TMEM41A, TMEM44, TMEM80, TMOD1, TMOD4, TMPRSS3, TMPRSS4, TNFRSF13B, TNFRSF19, TNFSF11, TNNC2,
TNNI1, TNNI2, TNNT1, TNNT3, TNPO1, TNR, TNS4, TOP3B, TPM2, TPM3, TPX2, TRAF1, TRAF5, TRAK1, TRDN, TREML2, TRERF1, TRIB2, TRIM13, TRIM16, TRIM16L, TRIM29, TRIM54, TRIM55, TRIM6,
TRPC4, TRPM2, TRPM5, TRPS1, TRPV6, TSC22D1, TSFM, TSPAN8, TST, TTBK1, TTC12, TTC3, TTC34, TTC39C, TTC7A, TTF2, TTK, TTL, TTLL10, TTLL3, TTN, TTYH1, TUBE1, TUBGCP4, TULP2,
TXK, TXNDC11, TYK2, TYROBP, UBA6, UBA7, UBAC1, UBAP1, UBAP2L, UBASH3A, UBD, UBE4A, UBXN1, UCP1, UGT3A1, UGT3A2, UHRF2, UNC5CL, UNC80, UPF3B, UPP1, USO1, USP13, USP15, USP33,
USP50, UTP20, UVRAG, VASH2, VDR, VEPH1, VEZT, VGLL2, VIL1, VIM, VIPR2, VLDLR, VNN1, VPS13A, VPS13C, VPS50, WBP11, WDR19, WDR27, WDR3, WDR76, WFDC2, WFIKKN1, WIPF3, WIPI1,
WNK2, WNT1, WNT10B, WNT5B, WNT8B, WSB1, XAF1, XDH, XKR8, XPO6, YIPF7, YPEL2, YPEL4, YTHDC1, ZAP70, ZBP1, ZBTB11, ZBTB40, ZBTB48, ZBTB7C, ZC3H14, ZC3HAV1, ZDHHC17, ZDHHC2, ZDHHC20,
ZER1, ZFP37, ZFP69, ZHX2, ZKSCAN3, ZKSCAN4, ZMYND10, ZMYND15, ZMYND8, ZNF112, ZNF18
